# Elevated urine 3-hydroxypropionic acid level

Organism: Homo sapiens
Source: Human Phenotype Ontology gene annotations

Amount of 3-hydroxypropionic acid in the urine above the upper limit of normal.

Genes with this phenotype in their diseases (1):
- MMAA (metabolism of cobalamin associated A): methylmalonic aciduria, cblA type (OMIM:251100, 1/1)

Identifier: HP:0034661
Synonyms: 3-hydroxypropionic acid high in urine
Parent terms: is a Elevated urinary monocarboxylic acid level
